postsynaptic actin cytoskeleton
Mus musculus, Gene Ontology annotations

The actin cytoskeleton that is part of a postsynapse.

Identifier: GO:0098871
Parent terms: is a actin cytoskeleton; is a postsynaptic cytoskeleton
Aspect: cellular component
Evidence codes: IDA direct assay; IEA electronic annotation; IEP expression pattern; IMP mutant phenotype; ISO sequence orthology

Genes annotated directly (6):
- Kptn (kaptin): located in, ISO
- Abi2 (abl interactor 2): is active in, IDA (part of glutamatergic synapse; part of hippocampal formation) PMID:15572692; IMP (part of glutamatergic synapse; part of hippocampal formation) PMID:15572692
- Actb (actin, beta): is active in, IEA; ISO
- Cttnbp2 (cortactin binding protein 2): is active in, IDA (part of glutamatergic synapse) PMID:22262902; IMP (part of glutamatergic synapse) PMID:22262902
- Fam107a (family with sequence similarity 107, member A): is active in, IDA (part of glutamatergic synapse; part of hippocampal formation) PMID:21969592
- Myo6 (myosin VI): is active in, IDA (part of glutamatergic synapse; part of hippocampal formation) PMID:15657400; IEP (part of glutamatergic synapse; part of hippocampal formation) PMID:15657400; IMP (part of glutamatergic synapse; part of hippocampal formation) PMID:15657400

Genes annotated directly: is active in, ISO (10):
Actg1, Actn1, Actn4, Dbn1, Filip1, Myo5a, Myo5b, Myo9b, Ppp1r9a, Syne1

Genes annotated directly: is active in, ISO; IEA (5):
Actn2, Myh10, Itpka, Itsn1, Cttn
